# PMC4823830-ncomms11171-s4.xlsx-high In shRNA TCF1-GeneSymbol HNF1A

Organism: Homo sapiens
Source: Enrichr library Rummagene transcription factors
Set type: gene sets mined from supplementary tables of open-access papers
Resource: https://rummagene.com/

Genes (831):
FMN1 ACOT11 SUSD6 ADCYAP1 NUMBL RPS18 CDKN2A CCL1 H2AC4 CAPN2 TRIR MYBL1 CENPF ECM1 IRAG1 MECOM TSPAN10 LMNB1 NTNG2 EDEM2 REEP4 TBX21 F2RL2 ANTXR2 NIPAL3
EMID1 APOL6 ST14 ATP1B1 PIR H1-0 HDGFL1 NID2 CCDC180 ANKRD33B PTDSS1 SELENON CTDSPL IFITM3 MMP19 HEXB PRNP HOXB6 ANXA2P2 TSKU ANKRD37 SMIM24 NET1 TRPV2 SPINDOC
ACAA2 TAF5L LAPTM4A ECHDC3 CARM1 CALR ASB9 APOBEC3B CCDC78 AR TMEM266 POLR2F GZMA RETSAT MT-CO2 USP17L13 YBX3 KCTD11 EIF5A LPAR5 TCF7L2 CCNJL ZDHHC9 H3-3A INPP5D
XYLT1 CTCF SLC25A13 DSCAML1 MTURN CREB3L2 COL24A1 TEX19 BRI3BP USP17L10 VPREB1 SASH3 ARHGAP42 SYNGR4 MEFV SERPINB1 H3C15 USP17L8 FAM117A GPR88 IFFO2 STXBP1 ANXA2 PTMS AIF1L
PIPOX LGALS9 COQ8A DCST2 USP17L29 USP17L26 MT-ND4 HOXB3 USP17L25 SLC25A30 TCF4 ATP6V0E2 LYPLA1 FXYD5 USP17L28 ITPKB ZCCHC14 GPT2 EXT2 MPIG6B BTF3 SLIT1 PFN1 HCFC1 ZBTB21
PLAU IL9R CDH4 ARMC1 ATP2B4 LDLR MAFA ERGIC1 RPS6KA5 DHCR24 TNNT1 MEX3A EXOC3L1 COMT PIGW DYRK3 FHDC1 VWDE CBFA2T3 SLC36A4 SYNE4 PFDN6 ENDOD1 BMX P2RX5
ACBD4 POU4F1 VIM USP17L4 TOR3A PPA2 ORAI1 LRFN4 KRT81 PEBP4 TUBB2A MT-ATP8 SHANK3 VSIG10 PLA2G2A CHCHD10 ARHGAP26 PPP1R14A AKR1C4 TUBA3D LAMB3 FKBP4 KCTD19 AHSP MAP1A
NOTCH1 TRIM58 IRF5 HDGF USP17L18 DIPK1B TNXB USP17L6P KRTAP1-5 CPXM2 OR2M5 QPRT PBXIP1 SLC27A1 SRGAP2 SLC45A3 F11R MT3 PDE4C PDIA5 BMERB1 HYKK GALNT6 USP17L24 CDH22
NOMO1 FASN RHOBTB2 RNF32 LCE1E UHRF1 CARMIL2 QSOX1 JDP2 IGLL1 NLRC3 USP17L27 EXOG PRKAG3 NR1D2 HOXA6 SLC37A1 CD52 DNM1L USP17L7 GPD2 PRB2 IQGAP2 PFKM RXFP4
TLR5 AEBP1 TYSND1 FGR JUP PECAM1 XYLT2 AAK1 PLPP4 LHFPL4 HAPLN3 PLPP1 MGLL RGS12 GBP5 APOE TSPOAP1 EMX1 SPHK1 RNF220 NTRK3 PRB4 BST2 LYL1 MICOS10
HOXC4 CD5 NFE2 MDK SUSD4 OLFM4 SOCS3 UCK2 ERBB2 TNS1 PRPS1 HEMGN RAB33A HAGHL HTT EGFL7 FADS2 PTK7 USP17L2 CYGB CYFIP2 AK2 USP17L21 LY6G6D ZNF521
MEAK7 LAT2 ITM2C DHRS7 PPDPF XBP1 FOXO1 FAM3B S1PR4 CHRNA9 DSTN OR2M2 GALM WASHC2C TNK2 AUTS2 HS6ST1 IKZF2 EEF2 RHOH PPM1N LCE3E MAP2 PCYOX1L NKX3-1
BBC3 LSP1 YPEL4 MAB21L2 GNA12 RASGRP2 ATG9B FDFT1 DUOXA1 MT-CYB SLC40A1 XKR9 CZIB LCE3B SLA TNFRSF8 CDKN3 RHBDL1 CORO2A P2RX1 INPPL1 GJC2 MEGF8 FHL1 SLC25A27
RPS6KA3 SLC39A7 RNF150 RPL21 IL1RAPL1 MYO18A REEP2 PHF19 CCN1 IFITM2 GLYCTK SEL1L3 OR5L2 IQSEC2 TMEM109 ATP1A1 OSGIN1 AMZ1 AKAP12 ACSF3 AMPD3 TYMP TAS1R3 ABTB1 WIPI2
MYLK CTNNBL1 NOL6 LAMC1 FSD1 USP17L30 NKX2-5 RASA4 RTN4R TENT5A CRACR2B GANAB MYRF MYCT1 IMPDH2 RAVER1 PTPRD THY1 TWIST1 ICAM2 MEF2D DIABLO CFAP107 SVOPL EN2
BATF3 PRPS1L1 POU2AF1 GNAI2 CTSA CAMK2G MYCN PRSS36 TPP1 CCDC33 GNS LMNB2 PLAC1 TLCD5 ZNF746 PTPRCAP MGST2 SMARCD3 HFE FAM78A USP17L5 ADAMTS7 MT-ND5 CERCAM KRTAP19-1
RAB37 GBF1 MAP4 ATP5F1C GFRA3 SMAD3 H3C14 LCE1B CIB3 HHEX WASHC2A CHST6 LCE3D TFDP3 PRKCB NECTIN2 TACC2 CD247 TPM4 PRAM1 APOBEC3H NDRG4 CD72 HOXB5 CRTC1
ADORA2B GPR150 FUZ AMN LRRD1 SNCB SLC25A37 ZNF880 EIF4EBP1 NOC2L CHST5 SCARF1 LGALS9C PRH1 KIAA0513 NPB PRH2 ZNF182 GADD45B CTSD CCR10 LRBA RCN1 CAMKK1 RAC3
POGK RORA GRIN2C AIDA ISG20 EIF4G3 TST NOMO2 SP8 ZFHX3 PNPLA2 ASH2L APOBEC3F XPNPEP2 RAB8B TRMT2B SH3BGRL3 PUDP B4GALT3 RABAC1 BNIP3 ABHD2 SLC39A8 ZNF385A JAKMIP2
MBP OR2M7 ARVCF SH2D3C REXO1 TTC7B TIMP2 PIGT ERP29 CD44 APOBEC3G TNFRSF4 SELP NTN5 SHISA5 CD209 AGPAT2 KBTBD13 ABCC1 GTF3C5 ASB13 IQSEC3 CCDC69 ETS2 MAG
NECTIN1 SPOCK2 ITGA6 IER2 KRTAP1-3 MT-ND4L FAM216A DRD4 FSTL1 MRC2 GPA33 TINAGL1 SLC2A1 POMC SRPRA YPEL1 PFKL SYNGR1 PLEKHA6 CYB5R3 MCAM ATF3 SPNS3 HK1 CTSC
DMTN MYMK CFAP68 LMX1B POU4F3 MAP4K4 AGPAT4 LGALS1 LIPM DAND5 RALGDS ERLN ME3 ANXA3 RAB11FIP4 USP17L20 TMEM92 PABPC4 NT5M CALU UMODL1 TFEB PNMA2 KRT7 ANGPTL6
DPEP3 PRR5 ROPN1L TLE4 RGS3 GPSM1 ALCAM LINGO3 TAGLN2 BATF EML4 MIDEAS DQX1 USP17L17 OR2A2 TNFRSF21 HOXA5 SH3BP5L XXYLT1 EIF5AL1 SUN2 SEZ6L2 EVX1 LTA4H H2AC8
TXNDC12 EBF4 GPR68 SYTL1 C3 CCRL2 NAMPT USP17L19 TPPP PPAN PRDM8 LGALS3 CTSF CDK3 MOCS3 USP17L12 SPATA21 LAMB2 CTRC OSBPL5 TFRC EFEMP1 TMED9 DUSP1 TAC3
SYCE2 WT1 OSCAR PDK1 CD4 PRCP CTSH EPB41L1 OSM INSIG1 PPAN-P2RY11 SLC71A1 MFAP4 APOBEC3D TPST1 ARL2 STT3B ALG3 PRDM13 PRUNE2 GPR146 FAM43A ATP1A3 HOXB2 IGFALS
TMEM86B OS9 CD34 AMIGO3 SYNE1 PROCR ZNHIT6 KIFC1 ZIC4 OR2H1 RAB7B VWA1 ENSA ADGRG1 KRTAP1-1 UCP3 H3-5 COL5A1 FBRSL1 TNRC18 TCEAL5 RPS14 HOXA9 FKBP7 ERG
TKT SCGB3A1 RBBP9 CREG1 ELMO1 ADGRL2 ENO1 CLDN7 SPNS2 IDH1 TMEM97 USP17L15 PTAFR IRX1 CAPZB NMT1 BCR PHOSPHO1 ZFP36 LMNA ACTN4 WASF2 OR2M3 PGGHG FXYD6
PRB3 KLF11 LGALS9B RERG LIN52 ECE2 FXYD6P3 PTPRN2 MT1X ZMIZ1 PRAF2 DPEP1 CXCL16 FCER1G WSCD2 TUBA3C RPP25 SLC1A5 CGRRF1 ASPHD1 IGSF8 SCN2B ZNRF1 PRB1 SHISA4
MAPRE1 FBXW11 UVSSA IGLL5 BCL2L15 FADS1 NTSR1 MTSS2 AVPI1 S100A1 SH3BP4 AKT1 SCUBE1 UNCX REPIN1 HDAC5 ZCWPW1 LAPTM4B PRSS57 PKD1 RNF146 TMEM179 SMARCB1 THBS1 RASA4B
HOXA10 LAPTM5 RRBP1 RAPH1 EHD2 MYH14 GPAT2 SEMA6B FRAT2 CBR3 EMILIN1 PFKP CD28 LRP3 JUN CXXC5 CALY SPN METRNL USP17L1 TCEAL3 EBPL SPTLC2 ABT1 GFI1B
RNASE13 KRTAP1-4 PREX1 RSPH1 HSPG2 MACF1 OR5L1 AZIN1 CCS TLR9 LHX3 NCKAP1L FXYD2 GLRX2 PPY BAHCC1 PPFIBP1 PFKFB3 GCNT1 PAG1 TFDP1 ASF1B MMP17 RASIP1 NRROS
MINDY4 TMX4 AKR1C3 JPH3 TPSG1 STAT5A SCN4B USP17L11 ZBED3 AHDC1 KCP CNTD1 LSM7 NIN TSPAN11 HOXB4 H3C13 DHCR7 CHAT MLC1 SLC32A1 AKR1C1 ZFTA MT2A NXF3
HMGCR GNAZ AKR1C2 KIRREL2 TNXA GALNT2 MAFK REEP5 CACNA1C LCE3C CSRP1 PTTG1IP PRLHR RNF222 CEL USP17L22 ACAD10 LCE3A USP17L3 CPVL TRAM2 SFXN5 LTK LCE1C MAMSTR
CDADC1 NOMO3 ID2 NQO2 CLSTN3 PCYT1B

Study: PMC4823830
